Organism: Homo sapiens
Source: Enrichr library Rummagene signatures
Set type: gene sets mined from supplementary tables of open-access papers
Resource: https://rummagene.com/

Labelled up (721):
ABCG2, ABL2, ACAN, ACSL4, ACSL5, ACTR3B, ACVR1C, ADAM12, ADAM9, ADAMTS4, ADCYAP1, ADGRE2, ADGRE5, ADGRG6, AEBP1, AHI1, AKAP12, AKAP3, AKR1B10, AKR1B15, ALKAL2, ALOX15B, ALOXE3, AMY1A, AMY1B,
AMY1C, AMY2A, AMY2B, ANKRD11, ANKRD50, ANLN, ANO3, APBA1, APLNR, APOBR, APOLD1, APTX, AR, ARHGAP11A, ARHGAP12, ARHGAP26, ARHGAP27, ARHGAP42, ARHGEF15, ARHGEF3, ARID4B, ARID5B, AS3MT, ASB16, ASB4,
ASPH, ASPM, ASPNAT, ATAD2, ATF6, ATIC, ATOSB, ATP4A, ATP6V1C2, ATXN7L3B, AURKA, AVL9, B3GALT2, BCL2, BCL6B, BCOR, BDKRB2, BDNF, BEST1, BFSP1, BHLHA9, BIRC5, BLTP3B, BRD2, BRINP1,
BUB1, BUB1B, C1QTNF12, C3, CACNB2, CACNB4, CALCRL, CALM2, CAMK2D, CAMK4, CAP2, CASP1, CAST, CATSPERG, CAV2, CAVIN1, CC2D1B, CCDC15, CCDC167, CCDC50, CCDC9B, CCN4, CCNA2, CCNB1, CCNB2,
CCND1, CCNT1, CCNY, CCR10, CD109, CD24, CD248, CD40, CD59, CD83, CD99L2, CDC20, CDCA2, CDCA3, CDCA5, CDCA8, CDCP1, CDH12, CDK1, CDK6, CDKL1, CEMIP, CENPA, CENPI, CENPO,
CENPQ, CEP41, CEP55, CFAP36, CFAP43, CFAP58, CFTR, CHORDC1, CHST15, CIB2, CIP2A, CKAP2, CKAP2L, CLCN5, CLRN1, CNOT9, COL22A1, COL24A1, COL5A2, COL5A3, COL6A2, COL8A2, COL9A1, COL9A2, COL9A3,
CPA2, CPSF6, CRB2, CRH, CSNK2A1, CSNK2A3, CSPG4, CST6, CTAGE1, CTAGE15, CTAGE4, CTAGE6, CTAGE8, CTAGE9, CTSZ, CUBN, CXCL1, CXCL2, CXCL3, CYP51A1, DACH2, DDIAS, DDX21, DDX5, DDX50,
DEPDC1, DEUP1, DGKB, DGKD, DGKG, DIRAS2, DKKL1, DLC1, DLG2, DLGAP2, DLGAP5, DMRTB1, DNAH1, DNAH2, DNAH5, DRC1, DSC1, DTL, DUSP4, DUSP6, DUSP8, DYNC1LI2, DYNC2I1, DYSF, DZIP1L,
EAF1, ECPAS, ECRG4, EDA2R, EFHC2, EFR3A, EGR4, EIF1AX, EIF1AY, EIF2S1, EIF3E, ELAPOR2, EME1, ENKUR, EPHB1, EPS15, EPS8L2, ERCC6L, ERF, ERO1A, ESAM, ESCO1, ETV5, EVPL, F12,
F2RL2, FAH, FAM163A, FAR1, FAR2, FBXO17, FBXO34, FGF13, FGF9, FGL2, FHIT, FLNC, FLT4, FOSL2, FOXJ3, FOXM1, FRZB, FSBP, FUT1, G2E3, GABRQ, GAL3ST1, GALNT15, GCLM, GFM2,
GFOD1, GGNBP2, GJB1, GLA, GNG4, GPCPD1, GPD1L, GPNMB, GPR149, GPR4, GPX3, GRAMD2A, GREM2, GRK5, GSTM2, GSTT1, GTSE1, GUCY1A1, GUCY2D, H1-2, H2BC10, H2BC21, H2BC4, H2BC5, H2BC6,
H2BC7, H2BC8, H3C13, H3C14, H3C15, HAPLN3, HAPLN4, HASPIN, HCN1, HDAC9, HECW2, HEXIM2, HIP1R, HIVEP2, HJURP, HJV, HMMR, HOGA1, HR, HROB, HSD17B12, HSD17B14, HSPA9, HUNK, IARS1,
ICAM1, ICAM4, IDO2, IFITM2, IFITM3, IFNGR2, IFRD1, IHO1, IKZF5, INKA2, INPP5D, INSYN2A, INTS6, IQGAP2, IRGQ, ITGB6, IVNS1ABP, JCAD, JPH2, JSRP1, KANK4, KCNJ3, KDM7A, KIF11, KIF18A,
KIF18B, KIF20A, KIF20B, KIF21A, KIF22, KIF23, KIF2C, KITLG, KLF5, KLF9, KLHL2, KLHL20, KLHL4, KNL1, KNSTRN, KPNA2, KRAS, KRT18, KRT222, LAYN, LCT, LDAF1, LEFTY2, LGALS1, LGALS7,
LGALS7B, LGI1, LGR6, LHFPL5, LIPG, LONRF1, LOXL4, LPO, LRIF1, LRP2BP, LRRC55, LUC7L3, MACROD2, MAML3, MAN1A1, MAOB, MAP3K13, MAP3K6, MAP9, MAPK14, MARCHF6, MARVELD1, MASTL, MATN4, MBP,
MCL1, MCM5, MEDAG, MELK, MESD, MIA2, MICAL1, MICAL2, MINK1, MIS18BP1, MISP, MKI67, MLXIPL, MMAB, MMACHC, MMP28, MORC3, MOSPD1, MSN, MST1R, MYBL1, MYO1E, MYO9B, MYOF, NAB1,
NABP1, NAGS, NALCN, NCAPG2, NCAPH, NDC80, NDST3, NEDD4L, NEIL3, NES, NFAM1, NFATC2, NFYB, NIBAN1, NKAPD1, NKRF, NLRX1, NOP14, NOP9, NOS1, NPAS4, NPR2, NPTX2, NR4A3, NRG2,
NRIP2, NRP1, NRSN2, NT5C1A, NTNG2, NUF2, NUP93, NUSAP1, NYX, OBSCN, OGT, OOEP, OPN3, OSBPL8, OTOGL, PAM, PAPLN, PAPPA, PAPPA2, PARPBP, PARVB, PBK, PCBD1, PCDH11X, PCDH11Y,
PCDH20, PCDHA10, PCDHGA6, PCDHGA8, PCLAF, PCSK1, PCSK9, PDCD11, PDE4C, PDYN, PEG10, PFKP, PGPEP1L, PHYH, PI16, PIK3R6, PIMREG, PIR, PIWIL1, PKDREJ, PKP4, PLAT, PLCH1, PLCL1, PLEKHH2,
PLIN2, PLK1, PLPPR5, PNMA3, PNRC1, POLQ, POM121, POM121B, POM121C, PPFIA2, PPIG, PPM1M, PPP1R12B, PPP1R14C, PPP1R16B, PPP3CB, PPP3R1, PRC1, PRICKLE1, PROM2, PRR11, PRSS12, PRSS41, PRSS8, PSD3,
PSD4, PSME4, PTGER4, PTGIS, PTGS1, PTGS2, PTH2R, PTPN1, PTPN14, PYGL, R3HDM2, RAB27B, RAD21L1, RAD51AP2, RAD54L, RAI14, RASA1, RASGEF1B, RASGRP1, RASSF3, RBM20, RBM39, RBPJL, REC8, RECQL4,
REL, RELB, REM2, RESP18, RGN, RGS13, RGS4, RGS5, RHCG, RHOBTB1, RIN1, RLBP1, RNF122, RNF144B, RNF169, RNF2, RNF6, RNFT1, RNPC3, ROCK2, RPGRIP1, RPH3A, RPS6KA6, RRAD, RRAGD,
RREB1, RRM1, RRM2, RSPO1, RSPO3, RTKN2, RYR1, S100A11, S1PR5, SACK1D, SACK1F, SAMD11, SART3, SCAI, SCARF2, SCEL, SCG2, SCN11A, SCN8A, SCN9A, SCNN1A, SELENOV, SEMA3A, SEMA3C, SEMA7A,
SEPTIN9, SERPING1, SERPINI1, SGMS2, SGO1, SGO2, SH2D5, SHCBP1, SHROOM3, SIDT1, SLC10A4, SLC16A11, SLC17A8, SLC2A9, SLC35E3, SLC39A14, SLC40A1, SLC5A5, SLC6A16, SLFN11, SLFN13, SLFN14, SLIT2, SLK, SNAP25,
SNAP29, SOCS7, SOX4, SPAAR, SPDEF, SPRED2, SPRED3, SPRY2, SPRY4, SPTBN2, SRP54, SRXN1, SSH3, ST13, ST13P4, ST13P5, STAMBPL1, STARD4, STAT6, STK33, STXBP4, SWAP70, SYNJ2, TACC3, TAGLN,
TAGLN2, TAPBPL, TASP1, TBATA, TBC1D14, TBC1D16, TBK1, TCAF1, TDRD9, TEAD1, TEC, TEKT2, TEKT5, TENT5A, TFR2, TGFB1I1, THBS2, TIGD2, TLR7, TM4SF5, TMC6, TMC8, TMEM47, TMF1, TMX1,
TNFRSF10A, TNFRSF10B, TNFRSF10C, TNFRSF10D, TNFRSF11A, TNRC6B, TNXA, TNXB, TOGARAM2, TOP2A, TP53INP1, TPH2, TPM2, TPX2, TRAK2, TRIB1, TRIM17, TRIM66, TRMT9B, TRPA1, TRPM3, TRPM7, TSPEAR, TSPYL5, TTC19,
TTC27, TTF1, TUBB6, TXNRD1, UBE2C, UBE2T, UBXN2A, UHRF1, UPK3A, USP29, USP3, USP37, USPL1, UST, VAMP8, VBP1, VGF, VILL, VMP1, VPS4B, VRK2, WDR90, WLS, WNK4, XKR5,
XPO1, YAE1, ZAR1, ZBTB10, ZBTB11, ZBTB18, ZC3HAV1, ZCCHC2, ZEB2, ZFP92, ZFX, ZGRF1, ZMAT3, ZMYM5, ZMYND8, ZNF23, ZNF248, ZNF536, ZNF648, ZNF764, ZWILCH

Gene list: PMC9528985-supp Gr.276591.122 Supplemental Table S6.xlsx-Nsd1 Up-Hgnc Symbol
Study: PMC9528985
